# Tessadori-Van Haaften neurodevelopmental syndrome 4

Organism: Homo sapiens
Source: GenCC gene-disease validity submissions

Genes (1):
- H4C9 (H4 clustered histone 9): limited (autosomal dominant, Ambry Genetics)

Identifier: MONDO:0031000
